# lymphangioblast

Organism: Danio rerio
Source: FishEnrichr library Phenotype GeneRIF Predicted zscore
Set type: genes predicted for the term from their co-expression with genes already linked to it

Genes (70):
ren notch3 lyve1b dlc naca smad1 cemip2 mcamb etsrp rab1ab mmp14b dld znf503 col18a1a hoxb8a myo1cb jam3b aqp1a.1 slc4a2a chrnd ednraa hoxd4a hoxc9a lfng fzd2
wls ephb4b cd2ap ajuba sfrp2 tek erg sox7 rpl5a urp1 tmem88a krt8 sele sox18 plod1a rpl36 kdrl amotl2a flt4 gas6 cav1 tie1 cxcl12b egfl7 dusp6
frem1b hey2 stab2 tnnt2c ifi30a yap1 cnn2 slc26a6l1 ackr3b rab11a rap1b cdh5 kdr nrarpa ehd1b flt1 lamb1a meox1 foxc1a fbn3
